Organism: Homo sapiens
Source: ChEA3 tissue library, urinary
Content: genes co-expressed with the factor in samples of this tissue

Co-expressed genes (300):
AF011889.5, KIZ, RP11-15B24.3, IFITM4P, RP11-403I13.4, ZFP90, RP11-98L12.2, TRBV27, DEFB109A, RP11-1221G12.2, FAM90A2P, CSPG4P5, OR8T1P, ZNF512, DEFB109B, RP11-404P21.9, TRGV4, RP11-342A23.1, GPR79P, INHCAP, SERTM2, ZNF550, NUP210P3, CTC-295J13.3, RP11-55J15.2,
HCG22, AC005779.2, RP11-192N10.2, RP11-433C9.3, PARGP1, RPSAP41, RP11-231C14.6, SVIL2P, CTD-2207L17.1, RSU1P3, RP1-37E16.12, UBE2Q2P6, HSFY2, RP11-506K19.1, RP11-145E5.5, RP11-303G3.6, ARSLP1, HCG27, TRGV5, RRN3P2, PARP4P3, ANOS2P, BMS1P3, ADAM20P1, RP11-574K11.31,
BMS1P4, PIK3R6, TDH, AC131097.4, RP11-686G8.1, RP11-454P7.3, PFN1P6, NPIPB1P, RP11-672F9.1, RP11-844P9.2, ENPP7P1, RFPL1, GOLGA8M, OR52H2P, RP11-295P9.13, OR7E13P, TRGV2, AL365273.1, RP11-472I20.5, FAM238A, IDSP1, AL135791.1, RP11-382B18.5, PFN1P4, NBPF5P,
RP11-403P17.5, RP11-529I21.2, MS4A15, RP11-402G3.5, RP11-402G3.3, OR7E101P, MYOT, ULK4P1, RP11-478C6.2, CCDC150P1, OR7E12P, AC007875.2, CCDC192, PPP1R2P4, MBL3P, MRPL35P3, ULK4P2, RP13-33H18.1, RP4-777O23.3, CSAG2, TEX21P, CEACAM20, RP11-12A20.11, BLID, RP11-741G21.1,
AGAP10P, TSSK1B, RP11-248C1.3, RP11-848G14.2, CD99P1, RPL23AP53, RP11-274B21.13, KRT18P60, PPP1R2P1, RP11-508N22.9, ZBTB32, RP11-419C5.2, LMAN1L, FBXL22, CTD-2313N18.7, SULT1A3, RP11-81A22.5, CADM3, KLRA1P, LGALS9DP, PFN1P8, AC243587.1, HMGN2P5, SPDYE18, RP11-458D21.5,
RP11-77K12.5, ANTXRLP1, RP11-697N18.3, HMGN2P35, RAB44, ATE1OSP, SHISA6, OR5BK1P, NBPF1, UBE2L2, RP11-795F19.5, PHF24, SIGLEC22P, OR2C3, GLUD1P3, FAM90A1, ZNF705A, RP5-1173I20.1, RP11-903H12.5, SPTLC1P1, SIGLEC16, ACSM4, SRD5A2, RP11-551L14.8, RP11-23J9.7,
SMURF2P1, RPL23AP34, DEFB109D, AP002884.2, BMS1P21, AC016582.2, CICP4, RP3-370M22.8, H3P4, RP11-236F9.2, RP11-123K3.4, RP11-69H7.2, RPL23AP1, TAS2R12P, ZNF137P, MIPEPP3, RP11-885B4.2, RP11-266K4.1, MRPS31P4, NKAPP1, RP11-244K5.6, ZNF23, PTCHD3P1, MBL1P, PFN1P3,
AC130709.1, ADAM21, RP11-505K9.4, CH17-13I23.3, PTMAP4, TBC1D26, OR5BT1P, RP11-1223D19.2, GPR146, TRGV1, RP4-614O4.11, FAM86HP, RP11-43F13.1, RP11-401E9.3, MRPL35P2, HLA-J, LA16C-306E5.2, C3orf80, CC2D2B, AC009120.3, RPL23AP11, RP11-369J21.13, RP11-763B22.3, AC055876.1, CHMP4A,
BMS1P7, RP11-727A23.8, CASP8AP2, MISFA, VIPR2, RP11-481L19.3, ZNF705EP, KRTAP5-10, PPP2R2D, PKD1L3, RP1-302G2.5, CTXN2, AC092835.2, RP11-586K12.13, CDX1, RP11-474N8.9, BMS1P2, MICE, GHRL, RP13-228J13.10, UHRF2P1, RAB40A, OR5E1P, CSPG4P10, PRR13P2,
EEF1DP7, LINC00674, FGF10, AC090774.2, CSPG4P11, RP11-403F21.4, TPTE2P3, AP005242.1, RNASE4, LRRC37BP1, CTD-2285G11.1, CTD-2547E10.6, RP11-403I13.9, WASHC2FP, FAM187B2P, RP11-340E6.1, TUBB8P11, TSTD3P, AC010547.9, RP11-274B21.12, CCL27, RP11-212D3.2, ZCCHC18, KCNK4, GLUD1P2,
PDXDC2P, DCP1A, PGBD4P3, RBMY2AP, RP5-937E21.8, RP11-301M17.1, STRIP1, C3orf86P, ANG, DUXAP8, CEP164P1, RP11-353N4.5, FAM91A3P, RFPL3S, RAB28P5, AC023908.1, RP11-1277A3.2, AGAP5, TEX12, RP11-756A22.7, RP3-465N24.5, ATP8A2P1, FAM86FP, STARD5, SERGEF,
RP11-193F5.4, SSPN, RP11-632K20.2, BTG1P1, RP11-495P10.10, XX-FW81066F1.2, RP11-179A10.3, RPS10P2, TIRAP, AMY1B, RP11-407P15.1, NFATC3, AC018804.6, RP11-613H2.1, TRBV11-3, CYP4F29P, IGHE, KRT8P47, CPLX3, RP11-1280N14.3, ACYP2, BP-2189O9.2, RP11-91K8.4, SRP54-AS1, IFNWP19

Transcription factor: ZNF337 (zinc finger protein 337)
